Organism: Candidozyma auris
Source: Gene Ontology annotations
Aspect: molecular function
Evidence codes: IEA electronic annotation

Genes annotated directly (2):
- CJI97_000999: enables, IEA
- CJI97_003252: enables, IEA

GO term: isocitrate dehydrogenase (NADP+) activity
Catalysis of the reaction: isocitrate + NADP+ = 2-oxoglutarate + CO2 + NADPH.
Identifier: GO:0004450
Synonyms: isocitrate (NADP) dehydrogenase activity; isocitrate (nicotinamide adenine dinucleotide phosphate) dehydrogenase activity; isocitrate dehydrogenase (NADP) activity; isocitrate dehydrogenase (NADP-dependent) activity; isocitrate:NADP+ oxidoreductase (decarboxylating); NADP isocitric dehydrogenase activity
Parent terms: is a isocitrate dehydrogenase [NAD(P)+] activity
